Gene set: wavy neural tube
Species: Mus musculus (genes given as human orthologs)
Database: Harmonizome dataset MPO Gene-Phenotype Associations
Description: undulations in the embryonic neural tube (Mammalian Phenotype Ontology, MP_0000930)
Link: http://www.informatics.jax.org/searches/Phat.cgi?id=MP:0000930
Set type: phenotype
Association: gene-phenotype associations from phenotyping studies of knockout mice
Measurement: association by various assays depending on phenotype

Genes (33):
- ABI1 (abl interactor 1)
- AGO2 (argonaute RISC catalytic component 2)
- ARID3B (AT-rich interaction domain 3B)
- CASP8 (caspase 8)
- CDH2 (cadherin 2)
- CFL1 (cofilin 1)
- CSK (C-terminal Src kinase)
- DDX11 (DEAD/H-box helicase 11)
- ENPP2 (ectonucleotide pyrophosphatase/phosphodiesterase 2)
- EP400 (E1A binding protein p400)
- GLI3 (GLI family zinc finger 3)
- HGS (hepatocyte growth factor-regulated tyrosine kinase substrate)
- IFT88 (intraflagellar transport 88)
- ITGB1 (integrin subunit beta 1)
- KIF3A (kinesin family member 3A)
- LATS2 (large tumor suppressor kinase 2)
- MAP3K7 (mitogen-activated protein kinase kinase kinase 7)
- MDFI (MyoD family inhibitor)
- MTHFD1 (methylenetetrahydrofolate dehydrogenase, cyclohydrolase and formyltetrahydrofolate synthetase 1)
- MTHFD1L (methylenetetrahydrofolate dehydrogenase (NADP+ dependent) 1 like)
- NOG (noggin)
- PDGFRA (platelet derived growth factor receptor alpha)
- PHACTR4 (phosphatase and actin regulator 4)
- PTEN (phosphatase and tensin homolog)
- QKI (QKI, KH domain containing RNA binding)
- RAPGEF2 (Rap guanine nucleotide exchange factor 2)
- RPL38 (ribosomal protein L38)
- SHROOM3 (shroom family member 3)
- SLC25A19 (solute carrier family 25 member 19)
- SOWAHB (sosondowah ankyrin repeat domain family member B)
- VCL (vinculin)
- WASL (WASP like actin nucleation promoting factor)
- XBP1 (X-box binding protein 1)
